GO term: neuropeptide receptor binding
Species: Bos taurus
Database: Gene Ontology annotations
Description: Binding to a neuropeptide receptor.
Identifier: GO:0071855
Parent terms: is a G protein-coupled receptor binding
Child terms with annotated genes: apelin receptor binding (2); bombesin receptor binding (3); galanin receptor binding (2); growth hormone-releasing hormone receptor binding (1); melanocortin receptor binding (5); neurokinin receptor binding (1); neuropeptide Y receptor binding (4); orexigenic neuropeptide QRFP receptor binding (1); prolactin-releasing peptide receptor binding (1); vasoactive intestinal polypeptide receptor binding (2); orexin receptor binding (1); neuromedin U receptor binding (1); corticotropin-releasing hormone receptor binding (4)
Aspect: molecular function
Evidence codes: IBA biological aspect of ancestor; IEA electronic annotation

Genes annotated directly (2):
- NPPA (natriuretic peptide A): enables, IEA
- NTS (neurotensin): enables, IBA; IEA

Further genes annotated to more specific terms (28):
ADCYAP1, AGRP, APELA, APLN, ASIP, CRH, EDN1, EDN2, GAL, GHRH, GNAO1, HCRT, MRAP, MRAP2, NMB, NMU, NPY, POMC, PPY, PRLH, PYY, PYY2, QRFP, SPX, TAC1,
UCN2, UCN3, VIP
